Organism: Mus musculus
Source: Gene Ontology annotations
Aspect: biological process
Evidence codes: IDA direct assay; IEA electronic annotation; IMP mutant phenotype; ISO sequence orthology; ISS sequence or structural similarity

Genes annotated directly (8):
- Cd83 (CD83 antigen): acts upstream of or within, IMP (negatively regulates interleukin-4 production) PMID:15322158
- Ddit3 (DNA-damage inducible transcript 3): acts upstream of, ISO
- Foxp3 (forkhead box P3): acts upstream of or within, IMP (negatively regulates interleukin-4 production) PMID:16275384; IDA (negatively regulates interleukin-4 production) PMID:16769892 | involved in, ISS; IEA; ISO
- Lef1 (lymphoid enhancer binding factor 1): involved in, ISO
- Mir301 (microRNA 301): acts upstream of or within, IMP PMID:22517757
- Ndfip1 (Nedd4 family interacting protein 1): acts upstream of or within, IMP (negatively regulates interleukin-4 production) PMID:17137798
- Scgb1a1 (secretoglobin, family 1A, member 1): acts upstream of or within, IDA (negatively regulates interleukin-4 production) PMID:15356574; IMP (negatively regulates interleukin-4 production) PMID:15356574
- Zfpm1 (zinc finger protein, multitype 1): involved in, IEA; ISO

GO term: negative regulation of interleukin-4 production
Any process that stops, prevents, or reduces the frequency, rate, or extent of interleukin-4 production.
Identifier: GO:0032713
Synonyms: down regulation of interleukin-4 production; down-regulation of interleukin-4 production; downregulation of interleukin-4 production; negative regulation of IL-4 production
Parent terms: is a negative regulation of cytokine production; is a regulation of interleukin-4 production
Regulates: negatively regulates interleukin-4 production
